ILK (integrin linked kinase)
Homo sapiens, TFLink, small- and large-scale evidence

Targets (158):
ABHD5, ACP6, ACSL3, ADAMTS14, ADAMTSL4, ALOX12, ANTXR2, ARHGAP18, ARID4B, ASPH, ATF7IP2, ATP6V1F, AXDND1, BAHCC1, BHLHE40, BLTP3B, C12orf43, C12orf76, C15orf61, C1orf74, C20orf202, C3orf86P, CANT1, CAPN1, CAPRIN1,
CCDC126, CCDC149, CCNP, CD52, CDK5RAP2, CFAP107, CLPX, COLGALT2, COMMD3, COMMD3-BMI1, COQ10A, CPSF6, CREM, CSK, CSNK2B, DAPK2, DHRSX, DMAP1, EME1, ERAP1, ERI1, EXOSC9, FAM114A1, FASTKD4, FCGR2A,
FCRLA, FKBPL, GANC, GCN1, GGH, GIMAP2, H2BC12, H3-3A, H4C1, HECTD3, HMGCS1, HNRNPLL, HSPA1A, HSPA1B, HSPA5, IFI16, IL18RAP, IL23A, ITFG1, KCNAB1, KCNH4, KIAA0513, L2HGDH, LIN28A, LRRC61,
LSM10, MACC1, MAD2L1BP, MKRN3, MTHFR, MTR, NAGLU, NCOA4, NDUFAB1, NDUFB9, NSMAF, NSUN4, NTPCR, NVL, OPLAH, OSBPL8, PABIR1, PANK3, PCBD1, PCYOX1, PLAAT4, POLR3A, PRKAB1, PRRG2, PSRC1,
PTGR3, PTPN1, RBM38, RBM39, RNF145, RNF32, RREB1, RTN4, RXFP4, SAMD9L, SAYSD1, SEC14L1, SEC24C, SEPTIN8, SHLD2, SLC23A1, SLC26A4, SLC30A5, SLC6A17, SMAP1, SNX8, SOCS2, SPAG9, SSMEM1, STK40,
STRIP1, SUPV3L1, TASOR2, TBX18, TBX6, TEAD1, THRB, TMEM164, TRIM8, TSHZ1, TULP2, TYW2, UBA6, UBAC2, UBC, UBE2F, USP7, VDAC2, VEPH1, WBP1L, WDR74, WSB1, XBP1, XPOT, YEATS4,
ZBED1, ZFYVE1, ZNF280A, ZNF280B, ZNF280D, ZNF282, ZNF747, ZSCAN31
